Organism: Drosophila melanogaster
Source: FlyEnrichr library GO Biological Process GeneRIF
Set type: genes linked to the term through PubMed papers that mention both

Genes (17):
l(2)gl, Syn, smo, kibra, dlg1, baz, gukh, aPKC, par-1, Pten, hh, Magi, ci, Pkn, slmb, par-6, Atf3

Gene set: protein kinase C signaling (GO:0070528)
